# regulation of calcium ion-dependent exocytosis of neurotransmitter

Organism: Mus musculus
Source: Gene Ontology annotations
Aspect: biological process
Evidence codes: IMP mutant phenotype; ISO sequence orthology

Any process that modulates the frequency, rate or extent of calcium ion-dependent exocytosis of neurotransmitter.

Genes annotated directly (3):
- Atp2a2 (ATPase, Ca++ transporting, cardiac muscle, slow twitch 2): acts upstream of or within, IMP (occurs in hippocampus) PMID:21106823
- Cadps (Ca2+-dependent secretion activator): involved in, ISO
- Rab3gap1 (RAB3 GTPase activating protein subunit 1): involved in, IMP (occurs in cerebral cortex; has output glutamate(1-); occurs in CA1 field of hippocampus) PMID:16782817

Further genes annotated to more specific terms (8):
- P2rx7 (purinergic receptor P2X, ligand-gated ion channel, 7)
- Cdk5 (cyclin dependent kinase 5)
- Rab3a (RAB3A, member RAS oncogene family)
- Cacna1b (calcium channel, voltage-dependent, N type, alpha 1B subunit)
- Ppp3ca (protein phosphatase 3, catalytic subunit, alpha isoform)
- Unc13b (unc-13 homolog B)
- Rab11b (RAB11B, member RAS oncogene family)
- Syt1 (synaptotagmin I)

Identifier: GO:1903233
Parent terms: is a regulation of calcium ion-dependent exocytosis; is a regulation of synaptic vesicle exocytosis
Regulates: regulates calcium ion-regulated exocytosis of neurotransmitter
Child terms with annotated genes: regulation of presynaptic dense core granule exocytosis (4); negative regulation of calcium ion-dependent exocytosis of neurotransmitter (1); positive regulation of calcium ion-dependent exocytosis of neurotransmitter (3)
